GO term: response to folic acid
Species: Sus scrofa
Database: Gene Ontology annotations
Description: Any process that results in a change in state or activity of a cell or an organism (in terms of movement, secretion, enzyme production, gene expression, etc.) as a result of a folic acid stimulus.
Identifier: GO:0051593
Synonyms: cellular response to folate; cellular response to vitamin B9
Parent terms: is a response to vitamin; is a response to nitrogen compound; is a response to oxygen-containing compound
Aspect: biological process
Evidence codes: IEA electronic annotation

Genes annotated directly (1):
- NFKBIZ (NFKB inhibitor zeta): involved in, IEA
